Organism: Homo sapiens
Source: ChEA3 tissue library, lymphatic
Content: genes co-expressed with the factor in samples of this tissue

Co-expressed genes (300):
CELA3A CPA2 INS CPA1 SYCN CLPS CEL CTRB1 PNLIPRP2 AC104389.1 CTRB2 GP2 GCG AQP12B CHGA REG3G HBG1 PTF1A PRSS1 HBZ ALAS2 HBE1 EPB42 CCKAR HBG2
HBA2 HBM DLK1 RP6-149D17.1 PLA2G1B CRYBA2 AQP12A CTRC GYPA SERPINI2 TRIM10 HBA1 SPTA1 CPB1 PNLIPRP1 TMCC2 NKX6-1 AHSP DPEP1 HEMGN KCNK16 CRABP1 GYPB SFRP5 ANK1
HBBP1 SST MADCAM1 GATA1 SLC4A1 IGF2 SPTB CELA3B ASTN1 RHAG PLPPR5 BPGM GFRA3 HBQ1 PRSS35 VWA5B2 HMBS XPO7 LY6G6D RNF186 SPINK1 PPY TCF21 XK TMEM196
MAGEL2 SEMA6D OSBP2 RP11-307E17.11 MIMS3P SHISA7 AQP8 GATA5 TRIM58 KLF1 CFTR PRSS3P2 SCGN DADB-110M10.7 XXBAC-BPG32J3.19 DAMA-236L13.19 LRRC4B RIPOR3 SCG5 NFE2 ADRA1D DCAF12 GAP43 PRR35 SLC25A37
ATP1B2 CTSE PHOSPHO1 ERP27 GP9 CTC-756D1.1 NKX2-5 NYNRIN SGCG PGM5P4 FRZB PF4 GFRA2 PCDH18 KRT35 MYL4 STRADB SLC39A5 CFC1B LTBP4 SMTNL2 UCN3 MFSD2B KAZALD1 RUNDC3A
BTBD17 EFNB3 PDGFRB COL5A1 AGTR2 CNTN1 NCOA4 KEL DMTN TSPO2 PLEKHA6 EPHA8 CHRM4 IL22RA1 LRRN4 ADCYAP1R1 APLNR CCDC8 RHCE TUBB1 GPR88 UBE2O EFNB1 IL17RD GATM
SSTR1 ELN ADGRA2 COL6A6 TLX1 MEST SNCA PTK7 GPR119 BRINP2 PCSK1N ST8SIA3 FECH SLC35D3 RP11-331F4.4 TMEM72 IFIT1B EMILIN1 NPHS2 LY6G6F REG1A MIMS2 SLC2A1 NGFR GRIK2
CADM2 KANK4 RNF10 CAPN6 ANTXR1 KCNH2 INS-IGF2 EDN3 GLI2 COL3A1 FAM171A2 PLVAP PHOX2B PTPRD GYPE SLC6A9 CHODL OPCML GPC6 TMEM132E P3H2 BCAM TGFBI ABCB10 KCTD16
TLCD4 IGDCC4 NATD1 CTD-2233C11.3 TRAK2 ITGA2B SGCD GAD2 ABCC13 FIBIN OIT3 LGMN COL1A1 MKRN1 LEFTY1 FBN3 MARCHF8 LINGO1 STC2 RPS17P8 PPBP CLDN6 ISYNA1 TATDN2P3 SLC40A1
FHDC1 RHOXF1P3 CETP FRAS1 TIMD4 EDNRA FBLN5 MNX1 LY6H CORO2B KIF12 LRRC3B CNGA3 NPR3 NKX3-2 CALCR EPOR GFI1B CPNE4 CNTN4 FGF12 SLC16A9 SLIT2 KIRREL1 MPP1
DNAJC6 GUCY1B1 PLAGL1 SLC16A12 SCTR SLC25A39 GPBAR1 DCX RFX6 SLC14A1 H1-0 ZNF402P PTN PAK5 NKX2-3 ADAMTS16 UNC5C VCAM1 TACR3 ANK2 ROR2 SEMA5A FAXDC2 CACNA2D2 MAGED2
ISLR CTTNBP2 SLC30A8 SOX6 ARHGAP1 BNIP3L ELFN1 SLC4A4 WNK2 BRSK2 ZNF503 BGN VEGFA BLVRB TLE2 YOD1 ADCY5 CACNA1G DENND2A DKK2 PLAC1 TMEM179 MEIS1 C1QC ADGRL2

Transcription factor: RBPJL (recombination signal binding protein for immunoglobulin kappa J region like)
